# oculomotor nerve development

Organism: Mus musculus
Source: Gene Ontology annotations
Aspect: biological process
Evidence codes: IEA electronic annotation; IGI genetic interaction; IMP mutant phenotype; ISO sequence orthology; ISS sequence or structural similarity

The process whose specific outcome is the progression of the oculomotor nerve over time, from its formation to the mature structure. This motor nerve innervates all extraocular muscles except the superior oblique and the lateral rectus muscles. The superior division supplies the levator palpebrae superioris and superior rectus muscles. The inferior division supplies the medial rectus, inferior rectus and inferior oblique muscles. This nerve also innervates the striated muscles of the eyelid. Pupillary constriction and lens movement are mediated by this nerve for near vision. In the orbit the inferior division sends branches that enter the ciliary ganglion where they form functional contacts (synapses) with the ganglion cells. The ganglion cells send nerve fibers into the back of the eye where they travel to ultimately innervate the ciliary muscle and the constrictor pupillae muscle.

Genes annotated directly (3):
- Hes1 (hes family bHLH transcription factor 1): acts upstream of or within, IGI with Hes3 (results in development of oculomotor nerve) PMID:11500373
- Ackr3 (atypical chemokine receptor 3): involved in, IMP PMID:31211835; ISS; IEA; ISO
- Hes3 (hes family bHLH transcription factor 3): acts upstream of or within, IGI with Hes1 (results in development of oculomotor nerve) PMID:11500373

Further genes annotated to more specific terms (2):
Tfap2a, Phox2a

Identifier: GO:0021557
Synonyms: cranial nerve 3 development; cranial nerve III development
Parent terms: is a cranial nerve development; part of preganglionic parasympathetic fiber development
Child terms with annotated genes: oculomotor nerve morphogenesis (2)
